Disease: Joubert syndrome 32
Species: Rattus norvegicus
Database: Rat Genome Database disease ontology annotations
Description: A Joubert syndrome that has material basis in homozygous mutation in the SUFU gene on chromosome 10q24.
Identifier: DOID:0080278
Synonyms: JBTS32
Parent terms: is a Joubert syndrome
Evidence codes: ISO sequence orthology

Genes annotated directly (1):
- Sufu (SUFU negative regulator of hedgehog signaling): ISO from OMIM; ISO from ClinVar PMID:25741868
